Organism: Mus musculus (genes given as human orthologs)
Source: Harmonizome dataset ENCODE Transcription Factor Binding Site Profiles
Set type: transcription factor binding site profile
Association: gene-transcription factor binding site profile associations by binding of transcription factor near transcription start site of gene in cell line
Measurement: transcription factor DNA-binding by ChIP-seq

Genes (2161):
AACS, AAGAB, AAMDC, AAMP, AARS2, AARSD1, AASDH, AASDHPPT, AATF, ABCA1, ABCA2, ABCA3, ABCA5, ABCB10, ABCB4, ABCB6, ABCB7, ABCB8, ABCB9, ABCC10, ABCC4, ABCC5, ABCD1, ABCD3, ABCE1,
ABCF1, ABCF2, ABCF3, ABCG1, ABCG4, ABHD11, ABHD12, ABHD13, ABHD14A, ABHD14B, ABHD15, ABHD16A, ABHD17A, ABHD17B, ABHD17C, ABHD18, ABHD4, ABHD8, ABI1, ABI2, ABL2, ABLIM3, ABRAXAS1, ABTB1, ACAA1,
ACAA2, ACAD10, ACAD11, ACAD8, ACAD9, ACADM, ACADS, ACADSB, ACADVL, ACAP3, ACAT1, ACAT2, ACBD3, ACBD4, ACD, ACER3, ACHE, ACIN1, ACLY, ACO1, ACO2, ACOT13, ACOT2, ACOT6, ACOT7,
ACOT8, ACOX1, ACOX3, ACP1, ACP5, ACSF2, ACSL1, ACSL3, ACSL4, ACSL5, ACSS2, ACTG1, ACTL6A, ACTMAP, ACTN1, ACTN3, ACTR1A, ACTR1B, ACTR2, ACTR6, ACTR8, ACTRT3, ACVR1B, ACVR2A, ACVR2B,
ACY1, ACYP1, ADA, ADAM10, ADAM15, ADAM1B, ADAM9, ADAMTS10, ADAMTS17, ADAMTS3, ADAMTS6, ADAMTSL5, ADAP1, ADAR, ADAT1, ADAT2, ADAT3, ADCK1, ADCK5, ADCY6, ADCY7, ADCY9, ADGRE5, ADGRG7, ADGRV1,
ADH5, ADI1, ADIPOR1, ADIPOR2, ADISSP, ADK, ADM2, ADNP, ADORA2B, ADPGK, ADPRM, ADPRS, ADRA2A, ADRM1, ADSL, ADSS1, ADSS2, AEBP2, AEN, AFF1, AFF3, AFF4, AFG3L2, AFTPH, AGAP3,
AGFG2, AGGF1, AGO1, AGO2, AGO3, AGPAT1, AGPAT2, AGPAT4, AGPAT5, AGPS, AGRN, AGTPBP1, AGTR1, AGTRAP, AHCTF1, AHCY, AHCYL2, AHSA1, AHSA2P, AIFM1, AIFM2, AIMP1, AIMP2, AIRIM, AK2,
AK3, AK4, AK8, AKAP1, AKAP10, AKAP11, AKAP8, AKAP8L, AKAP9, AKIRIN1, AKIRIN2, AKR1B1, AKR7A2, AKT1, AKT1S1, AKT2, ALAD, ALAS2, ALDH1L2, ALDH2, ALDH3A2, ALDH6A1, ALDH9A1, ALDOA, ALG1,
ALG12, ALG13, ALG2, ALG3, ALG5, ALG8, ALG9, ALKBH1, ALKBH5, ALKBH6, ALKBH7, ALKBH8, ALMS1, ALPK1, ALS2, ALYREF, AMD1, AMD1P2, AMDHD2, AMER1, AMFR, AMIGO1, AMMECR1, AMMECR1L, AMPD2,
AMZ2, ANAPC10, ANAPC11, ANAPC13, ANAPC15, ANAPC16, ANAPC2, ANAPC4, ANAPC5, ANAPC7, ANGPT1, ANGPTL4, ANGPTL6, ANKFY1, ANKHD1, ANKIB1, ANKLE1, ANKLE2, ANKMY2, ANKRA2, ANKRD10, ANKRD11, ANKRD12, ANKRD13B, ANKRD13C,
ANKRD13D, ANKRD17, ANKRD26, ANKRD27, ANKRD28, ANKRD33B, ANKRD35, ANKRD37, ANKRD40, ANKRD42, ANKRD46, ANKRD52, ANKRD6, ANKRD9, ANKS1A, ANKS3, ANKZF1, ANLN, ANO10, ANO8, ANP32A, ANP32B, ANTKMT, ANTXR2, ANXA11,
ANXA4, ANXA5, ANXA6, ANXA7, AP1AR, AP1G1, AP1G2, AP1M1, AP1S1, AP1S2, AP1S3, AP2B1, AP2M1, AP3B1, AP3D1, AP3M1, AP3S1, AP4B1, AP4M1, AP4S1, AP5B1, AP5M1, AP5S1, AP5Z1, APAF1,
APBA1, APBA3, APBB1IP, APBB3, APEX1, APEX2, API5, APLF, APMAP, APOBEC3B, APOO, APPBP2, APRT, AQP11, AQP8, AQR, ARAF, ARAP1, ARB2A, ARCN1, AREL1, ARF1, ARF3, ARF4, ARF6,
ARFGEF1, ARFGEF2, ARFIP1, ARFIP2, ARFRP1, ARGLU1, ARHGAP1, ARHGAP11A, ARHGAP12, ARHGAP19, ARHGAP21, ARHGAP25, ARHGAP26, ARHGAP30, ARHGAP33, ARHGAP35, ARHGAP39, ARHGDIA, ARHGDIB, ARHGDIG, ARHGEF1, ARHGEF11, ARHGEF12, ARHGEF25, ARHGEF4,
ARHGEF40, ARID1B, ARID3A, ARID4A, ARID4B, ARID5A, ARIH1, ARIH2, ARL10, ARL15, ARL16, ARL2, ARL3, ARL4A, ARL4D, ARL5A, ARL5B, ARL5C, ARL6IP4, ARL6IP5, ARL8A, ARL8B, ARMC1, ARMC6, ARMC7,
ARMC8, ARMC9, ARMCX5, ARMH3, ARNT, ARPC1A, ARPC1B, ARPC2, ARPC3, ARPC5, ARPC5L, ARRB1, ARRB2, ARRDC2, ARRDC3, ARSA, ARSG, ARSK, ART4, ARV1, ASB1, ASB11, ASB13, ASB15, ASB3,
ASB6, ASB7, ASCC1, ASCC2, ASCC3, ASIC4, ASNS, ASPHD1, ASPM, ASPSCR1, ASRGL1, ASS1, ASTE1, ASXL1, ASXL2, ATAD1, ATAD2, ATAD2B, ATAD3A, ATAT1, ATF1, ATF3, ATF5, ATF6, ATF6B,
ATF7, ATG101, ATG12, ATG13, ATG14, ATG2A, ATG2B, ATG3, ATG4A, ATG4B, ATG4D, ATG5, ATG7, ATG9A, ATIC, ATL1, ATL2, ATM, ATMIN, ATOSA, ATOSB, ATP10D, ATP11B, ATP11C, ATP13A2,
ATP1A1, ATP1B3, ATP2A2, ATP2A3, ATP2B1, ATP2C1, ATP5F1A, ATP5F1C, ATP5F1D, ATP5IF1, ATP5MC1, ATP5MC3, ATP5MF, ATP5MG, ATP5PB, ATP5PD, ATP6AP1, ATP6AP2, ATP6V0A1, ATP6V0A2, ATP6V0B, ATP6V0C, ATP6V0D1, ATP6V0E1, ATP6V1A,
ATP6V1B2, ATP6V1C1, ATP6V1D, ATP6V1E1, ATP6V1F, ATP6V1G1, ATP6V1G2, ATP6V1H, ATP7A, ATP8A1, ATP8B2, ATP8B3, ATP9B, ATPAF2, ATPSCKMT, ATR, ATRAID, ATRIP, ATRN, ATRNL1, ATRX, ATXN10, ATXN2, ATXN3, ATXN7L1,
ATXN7L2, ATXN7L3, AUH, AUP1, AURKA, AURKAIP1, AURKB, AVEN, AVIL, AVL9, AVPI1, AXIN1, AZIN1, B3GALNT2, B3GALT4, B3GALT6, B3GNT2, B3GNT3, B3GNT9, B4GALNT2, B4GALT7, B9D1, BABAM2, BACC1, BACH1,
BAG1, BAG2, BAG4, BAG5, BAG6, BAHD1, BAIAP2, BAK1, BAMBI, BANF1, BAP1, BATF, BAX, BAZ1A, BAZ2A, BBC3, BBIP1, BBLN, BBOF1, BBS12, BBS4, BBS5, BBS9, BBX, BCAM,
BCAP29, BCAP31, BCAS2, BCAS3, BCAT2, BCCIP, BCKDHA, BCL10, BCL11A, BCL2L1, BCL2L11, BCL2L13, BCL2L2, BCL3, BCL7A, BCL7C, BCLAF1, BCLAF3, BCORL1, BCS1L, BDP1, BECN1, BET1, BET1L, BEX4,
BFAR, BHLHA15, BHLHE40, BICD2, BICDL1, BID, BIK, BIN3, BIRC2, BIRC3, BIRC5, BIRC6, BIVM, BKGD, BLCAP, BLOC1S3, BLOC1S4, BLVRB, BLZF1, BMF, BMI1, BMP1, BMP2K, BMPR1A, BMPR2,
BMS1, BNIP1, BNIP3, BNIP3L, BNIP5, BOD1L1, BOLA1, BOLA2, BOLA3, BOP1, BORA, BPNT1, BPTF, BRAP, BRAT1, BRCA1, BRCC3, BRD1, BRD3, BRD4, BRD7, BRD8, BRD9, BRI3BP, BRIP1,
BRIX1, BRMS1, BRPF3, BRWD1, BRWD3, BSDC1, BSG, BST2, BTAF1, BTBD10, BTBD9, BTD, BTF3, BTG1, BTG2, BTG3, BTK, BTNL10P, BUB1, BUB1B, BUD13, BUD31, BYSL, BZW1, BZW2,
C11orf24, C11orf68, C11orf71, C12orf56, C14orf119, C15orf40, C15orf61, C16orf46, C16orf90, C17orf100, C17orf58, C17orf78, C19orf25, C19orf38, C19orf44, C19orf53, C1D, C1GALT1C1, C1orf198, C1orf35, C1orf50, C1orf52, C1orf74, C1QBP, C1RL,
C21orf91, C22orf23, C2CD2, C2CD2L, C2CD5, C2orf42, C2orf68, C2orf69, C2orf76, C2orf81, C4orf33, C4orf36, C4orf46, C5orf15, C5orf22, C5orf34, C5orf52, C6orf118, C6orf120, C6orf136, C6orf141, C6orf47, C6orf62, C6orf89, C7orf25,
C8G, C8orf33, C8orf58, C8orf76, C8orf82, C9orf40, C9orf43, C9orf72, C9orf78, C9orf85, CA12, CA9, CAB39, CAB39L, CABIN1, CABYR, CACFD1, CACNA1F, CACNB1, CACNB3, CACNG2, CACTIN, CACUL1, CACYBP, CAD,
CAGE1, CALD1, CALHM2, CALM1, CALM2, CALM3, CALR3, CALU, CAMK1D, CAMK2G, CAMK2N2, CAMKK1, CAMKK2, CAMKMT, CAMLG, CAMSAP1, CAMSAP2, CAMTA1, CAMTA2, CAND1, CANX, CAP1, CAPG, CAPN1, CAPN10,
CAPN7, CAPRIN1, CAPRIN2, CAPZA2, CARF, CARHSP1, CARM1, CARNMT1, CARS1, CARS2, CASC3, CASK, CASKIN2, CASP6, CAST, CAT, CATSPER2, CATSPERD, CBARP, CBL, CBLB, CBLL1, CBLN3, CBR1, CBR4,
CBS, CBX1, CBX4, CBX5, CBX7, CBX8, CBY1, CC2D1B, CCAR2, CCDC117, CCDC120, CCDC126, CCDC127, CCDC134, CCDC137, CCDC142, CCDC146, CCDC15, CCDC157, CCDC159, CCDC167, CCDC17, CCDC171, CCDC18, CCDC180,
CCDC181, CCDC22, CCDC25, CCDC32, CCDC34, CCDC40, CCDC43, CCDC47, CCDC51, CCDC57, CCDC6, CCDC61, CCDC71, CCDC71L, CCDC74A, CCDC77, CCDC78, CCDC85B, CCDC86, CCDC87, CCDC88C, CCDC9, CCDC92, CCDC93, CCDC9B,
CCM2, CCNA2, CCNB1, CCNB2, CCND2, CCND3, CCNDBP1, CCNE1, CCNE2, CCNF, CCNG2, CCNH, CCNJ, CCNK, CCNL1, CCNO, CCNQP1, CCNT1, CCNT2, CCNY, CCNYL1, CCP110, CCPG1, CCRL2, CCS,
CCSAP, CCSER2, CCT2, CCT3, CCT4, CCT5, CCT6A, CCT6B, CCT7, CCT8, CCZ1, CD151, CD24, CD248, CD274, CD320, CD37, CD44, CD46, CD48, CD55, CD82, CD9, CD99L2, CDADC1,
CDC123, CDC14A, CDC14B, CDC20, CDC23, CDC25A, CDC25C, CDC34, CDC37, CDC37L1, CDC40, CDC42, CDC42BPA, CDC42EP2, CDC42EP3, CDC42EP4, CDC42SE1, CDC42SE2, CDC45, CDC5L, CDC6, CDC73, CDCA2, CDCA3, CDCA4,
CDCA5, CDCA7, CDCA7L, CDCA8, CDH15, CDH24, CDIP1, CDK10, CDK11B, CDK13, CDK16, CDK18, CDK20, CDK2AP1, CDK2AP2, CDK4, CDK5, CDK5R1, CDK5RAP3, CDK6, CDK7, CDK8, CDK9, CDKL3, CDKL4,
CDKL5, CDKN1B, CDKN2A, CDKN2C, CDNF, CDPF1, CDR2, CDR2L, CDS2, CDT1, CDV3, CEACAM1, CEBPB, CEBPG, CEBPZ, CECR2, CELA1, CELF1, CELF6, CELSR3, CENATAC, CENPA, CENPC, CENPE, CENPF,
CENPH, CENPI, CENPL, CENPM, CENPN, CENPO, CENPP, CENPQ, CENPT, CENPV, CENPW, CEP104, CEP120, CEP128, CEP131, CEP152, CEP164, CEP192, CEP295, CEP350, CEP41, CEP43, CEP55, CEP57L1, CEP63,
CEP68, CEP70, CEP76, CEP83, CEP85, CEP89, CEP95, CEP97, CEPT1, CERS1, CERS2, CERS5, CERT1, CETN2, CETN3, CFAP119, CFAP184, CFAP20, CFAP210, CFAP298, CFAP36, CFAP410, CFAP52, CFAP57, CFAP68,
CFAP70, CFAP77, CFAP96, CFDP1, CFI, CFL1, CFL2, CFLAR, CFP, CGGBP1, CGRRF1, CHAC1, CHAF1A, CHAF1B, CHAMP1, CHCHD1, CHCHD10, CHCHD2, CHCHD3, CHCHD4, CHCHD5, CHCHD6, CHCHD7, CHD1, CHD1L,
CHD3, CHD4, CHD6, CHD8, CHEK1, CHEK2, CHFR, CHID1, CHIT1, CHKA, CHLSN, CHMP1A, CHMP1B, CHMP5, CHMP6, CHMP7, CHORDC1, CHPF, CHPF2, CHRM4, CHRNB1, CHRNB2, CHST11, CHST12, CHST15,
CHSY1, CHTF18, CHTF8, CHTOP, CHURC1, CIAO1, CIAO2A, CIAPIN1, CIART, CIB1, CIC, CIMAP2, CINP, CIPC, CISD2, CIT, CITED2, CIZ1, CKAP2, CKAP2L, CKS1B, CKS2, CLASP2, CLASRP, CLBA1,
CLCN2, CLCN3, CLCN5, CLCN6, CLCN7, CLHC1, CLIC1, CLIC4, CLINT1, CLIP1, CLIP2, CLK1, CLK2, CLK3, CLK4, CLMB, CLN5, CLN6, CLN8, CLNS1A, CLOCK, CLP1, CLPP, CLPTM1L, CLPX,
CLTA, CLTC, CLUH, CLVS1, CLYBL, CMAS, CMC1, CMC2, CMIP, CMPK1, CMSS1, CMTM6, CMTM7, CMTM8, CMTR1, CMTR2, CNBD2, CNBP, CNDP2, CNGA3, CNIH1, CNIH4, CNNM2, CNNM3, CNOT10,
CNOT4, CNOT6L, CNOT8, CNPPD1, CNPY3, CNR2, CNST, CNTD1, COA3, COA4, COA5, COA7, COA8, COASY, COG1, COG2, COG3, COG5, COG6, COG7, COG8, COIL, COL5A3, COLGALT1, COMMD1,
COMMD10, COMMD5, COMMD6, COMMD7, COMT, COMTD1, COPA, COPB2, COPE, COPRS, COPS2, COPS3, COPS4, COPS5, COPS6, COPS7A, COPS7B, COPS8, COQ10A, COQ10B, COQ2, COQ4, COQ5, COQ6, COQ8A,
COQ8B, COQ9, CORO1B, CORO1C, CORO7, COX10, COX11, COX15, COX16, COX17, COX19, COX20, COX5A, COX6A1, COX6A2, COX7B, COX8A, CPAP, CPEB2, CPEB3, CPEB4, CPLANE1, CPLX3, CPNE3, CPNE7,
CPOX, CPSF1, CPSF3, CPSF4, CPT1A, CPT2, CPTP, CPXM1, CR1L, CRAMP1, CRAT, CRB3, CRBN, CRCP, CREB1, CREBL2, CREBRF, CREG1, CRELD2, CRIP1, CRIP2, CRIPT, CRISP2, CRK, CRKL,
CRLF3, CRLS1, CRNKL1, CRTAP, CRTC1, CRTC2, CRY2, CRYL1, CRYZ, CRYZL1, CS, CSDE1, CSE1L, CSGALNACT2, CSK, CSNK1D, CSNK1E, CSNK1G1, CSNK1G2, CSNK2A1, CSNK2B, CSPP1, CSRNP1, CSRP1, CSRP2,
CST3, CSTF1, CSTF2, CSTF3, CTBP1, CTBP2, CTDNEP1, CTDP1, CTDSP1, CTDSP2, CTDSPL, CTH, CTNNB1, CTNNBL1, CTNS, CTPS1, CTPS2, CTR9, CTSA, CTSB, CTSC, CTSD, CTSE, CTSL, CTU1,
CTU2, CUEDC1, CUEDC2, CUL1, CUL3, CUL4A, CUL5, CUL7, CUTA, CUTC, CUX1, CWC25, CWC27, CWF19L2, CXCR4, CXorf38, CXXC1, CYB561, CYB561A3, CYB561D2, CYB5A, CYB5B, CYB5D1, CYB5D2, CYB5R1,
CYB5R3, CYB5R4, CYBC1, CYC1, CYCS, CYGB, CYLD, CYP20A1, CYP2U1, CYP4F3, CYP51A1, CYREN, CYRIB, CYSRT1, CYTH1, D2HGDH, DAAM1, DAD1, DAG1, DAGLB, DALRD3, DAP, DAP3, DAPP1, DARS1,
DARS2, DAXX, DAZAP1, DAZAP2, DBF4, DBI, DBP, DBR1, DBT, DCAF10, DCAF11, DCAF13, DCAF17, DCAF4, DCAF5, DCAF6, DCAF7, DCAKD, DCLRE1B, DCLRE1C, DCP1A, DCPH1, DCPS, DCTN1, DCTN6,
DCTPP1, DCUN1D1, DCUN1D5, DDA1, DDAH2, DDB1, DDHD1, DDI2, DDIAS, DDIT4, DDN, DDOST, DDR1, DDRGK1, DDT, DDX10, DDX11, DDX18, DDX19B, DDX20, DDX21, DDX23, DDX24, DDX25, DDX27,
DDX28, DDX31, DDX39A, DDX39B, DDX3X, DDX3Y, DDX41, DDX42, DDX43, DDX46, DDX49, DDX5, DDX50, DDX51, DDX52, DDX54, DDX55, DDX56, DDX6, DECR2, DEDD, DEDD2, DEF6, DEGS1, DEK,
DENND10, DENND1A, DENND1C, DENND2D, DENND4A, DENND4B, DENND6A, DEPDC1B, DEPDC7, DEPTOR, DERL1, DERL3, DESI1, DET1, DEXI, DFFB, DGAT1, DGAT2, DGCR2, DGCR8, DGKA, DGKD, DGKE, DGKZ, DGUOK,
DHCR24, DHCR7, DHFR, DHODH, DHPS, DHRS1, DHRS11, DHRS13, DHRS7, DHRS7B, DHTKD1, DHX15, DHX16, DHX29, DHX30, DHX32, DHX33, DHX37, DHX40, DHX57, DHX58, DHX8, DHX9, DIABLO, DIAPH1,
DIAPH3, DIMT1, DIP2B, DIPK1A, DIPK2A, DIS3, DIS3L2, DISP2, DKC1, DLAT, DLD, DLEC1, DLEU2, DLG1, DLGAP5, DLL4, DLST, DLX1, DMAC2, DMAC2L, DMAP1, DMWD, DNAAF1, DNAAF19, DNAAF2,
DNAAF4, DNAAF5, DNAAF9, DNAH1, DNAI1, DNAI7, DNAJA1, DNAJA2, DNAJA3, DNAJA4, DNAJB1, DNAJB11, DNAJB12, DNAJB2, DNAJB4, DNAJB9, DNAJC1, DNAJC11, DNAJC13, DNAJC16, DNAJC17, DNAJC2, DNAJC21, DNAJC24, DNAJC25,
DNAJC28, DNAJC3, DNAJC30, DNAJC4, DNAJC5, DNAJC7, DNAJC8, DNASE1L1, DNASE2, DNLZ, DNM2, DNMT3A, DNMT3B, DNPEP, DNPH1, DNTTIP1, DNTTIP2, DOCK2, DOCK4, DOCK7, DOCK9, DOHH, DOK1, DOK2, DOK4,
DOLK, DOLPP1, DOP1A, DOP1B, DORIP1, DOT1L, DPAGT1, DPCD, DPF2, DPF3, DPH1, DPH2, DPH3, DPH5, DPH6, DPM1, DPM2, DPP3, DPP7, DPP8, DPP9, DPY19L1, DPY19L4, DR1, DRAM2,
DRAP1, DRC8, DRG2, DROSHA, DSCC1, DSCR8, DSN1, DTD1, DTL, DTNBP1, DTWD1, DTYMK, DUS2, DUS3L, DUS4L, DUSP1, DUSP10, DUSP11, DUSP12, DUSP16, DUSP18, DUSP2, DUSP23, DUSP28, DUSP5,
DUSP7, DUSP9, DVL1, DVL2, DXO, DYM, DYNC1H1, DYNC1LI1, DYNLL1, DYNLT1, DYNLT3, DYRK1A, DYRK2, DYRK3, DZANK1, E2F1, E2F3, E2F4, E2F5, E2F7, E2F8, E4F1, EAF1, EAF2, EARS2,
EBNA1BP2, EBP, ECD, ECE1, ECE2, ECHS1, ECI1, ECI2, ECSIT, ECT2, EDA, EDA2R, EDC4, EDEM2, EDEM3, EDF1, EDRF1, EEA1, EED, EEF1B2, EEF1D, EEF1E1, EEF1G, EEF2, EEF2K,
EEFSEC, EEIG1, EEIG2, EEPD1, EFCAB11, EFCAB14, EFCAB8, EFEMP2, EFHD2, EFL1, EFNA3, EFNB1, EFR3A, EFTUD2, EGLN1, EGLN2, EGR1, EGR2, EGR3, EHBP1L1, EHD1, EHD3, EHD4, EHHADH, EHMT2,
EIF1AD, EIF1AX, EIF1B, EIF2A, EIF2AK1, EIF2AK2, EIF2AK4, EIF2B1, EIF2B2, EIF2B3, EIF2B4, EIF2B5, EIF2D, EIF2S1, EIF2S2, EIF2S3, EIF3A, EIF3B, EIF3D, EIF3E, EIF3G, EIF3H, EIF3I, EIF3J, EIF3K,
EIF3L, EIF3M, EIF4A1, EIF4A3, EIF4B, EIF4E, EIF4E2, EIF4EBP1, EIF4EBP2, EIF4ENIF1, EIF4G1, EIF4H, EIF5, EIF5A, EIF5A2, EIF5B, EIF6, ELAC1, ELAC2, ELF1, ELF4, ELK1, ELK4, ELL, ELL2,
ELMOD2, ELMOD3, ELOVL1, ELOVL3, ELOVL5, ELOVL6, ELP2, ELP3, ELP4, ELP5, EMC1, EMC2, EMC3, EMC4, EMC6, EMC7, EMC9, EMD, EME1, EME2, EMG1, EMILIN2, EML2, EML4, ENDOD1,
ENDOG, ENDOV, ENGASE, ENKUR, ENO1, ENOPH1, ENPP4, ENPP5, ENTPD4, ENTPD5, ENTPD6, ENTPD7, ENY2, EP400, EPB41, EPG5, EPHX1, EPM2A, EPN1, EPN2, EPOR, EPRS1, EPS15L1, ERAL1, ERAP1,
ERBIN, ERCC2, ERCC3, ERCC5, ERCC6, ERCC8, ERF, ERG28, ERGIC1, ERH, ERI3, ERICH1, ERLEC1, ERLIN1, ERLIN2, ERMP1, ERN1, ERO1A, ERO1B, ERP29, ERV3-1, ESCO1, ESCO2, ESD, ESF1,
ESPL1, ESRRA, ESS2, ESYT2, ETF1, ETFA, ETFB, ETFDH, ETV2, ETV3, ETV4, ETV6, EVA1C, EVPL, EWSR1, EXD2, EXO1, EXO5, EXOC2, EXOC3, EXOC5, EXOC6, EXOC7, EXOC8, EXOG,
EXOSC1, EXOSC2, EXOSC4, EXOSC5, EXOSC6, EXOSC7, EXOSC8, EXOSC9, EXT1, EXT2, EXTL2, EYA3, EZH1, EZH2, EZR, F2R, F8A1, FAAH, FAAP100, FAAP24, FADD, FADS1, FADS3, FADS6, FAF1,
FAHD1, FAHD2A, FAIM, FAM107B, FAM114A2, FAM117A, FAM117B, FAM120A, FAM120AOS, FAM120B, FAM120C, FAM13B, FAM149B1, FAM156A, FAM161B, FAM162A, FAM168B, FAM171A2, FAM174A, FAM174C, FAM185A, FAM193A, FAM193B, FAM199X, FAM20B,
FAM216A, FAM219A, FAM219B, FAM220A, FAM221B, FAM222A, FAM227A, FAM241A, FAM32A, FAM3A, FAM3C, FAM50A, FAM53A, FAM53B, FAM76A, FAM78A, FAM89B, FAM8A1, FAM91A1, FANCB, FANCD2, FANCE, FANCG, FANCM, FANK1,
FAR1, FARP2, FARS2, FARSA, FARSB, FASN, FASTK, FASTKD1, FASTKD3, FASTKD5, FAU, FBF1, FBL, FBRSL1, FBXL12, FBXL14, FBXL15, FBXL17, FBXL18, FBXL19, FBXL2, FBXL20, FBXL3, FBXL4, FBXL6,
FBXL8, FBXO11, FBXO22, FBXO25, FBXO28, FBXO3, FBXO30, FBXO31, FBXO33, FBXO34, FBXO36, FBXO38, FBXO4, FBXO42, FBXO45, FBXO6, FBXO9, FBXW10, FBXW11, FBXW2, FBXW5, FBXW7, FBXW8, FBXW9, FCF1,
FCHO2, FCHSD1, FCHSD2, FDX2, FDXACB1, FDXR, FEM1A, FEM1B, FEM1C, FEN1, FERRY3, FEZ2, FGD2, FGD3, FGD6, FGF11, FGF19, FGFBP3, FGFR1OP2, FGFRL1, FHIP2A, FHIP2B, FHL3, FHOD3, FICD,
FIG4, FIMP1, FIRRM, FIS1, FITM2, FKBP11, FKBP15, FKBP1A, FKBP1B, FKBP3, FKBP4, FKBP5, FKBP7, FKBPL, FLCN, FLI1, FLII, FLNA, FLOT1, FLT3LG, FLVCR1, FMO5, FMR1, FN3K, FN3KRP,
FNBP1, FNBP4, FNDC10, FNIP1, FNIP2, FNTB, FOCAD, FOS, FOSB, FOSL2, FOXJ1, FOXJ3, FOXK1, FOXM1, FOXN2, FOXO1, FOXO3, FOXO4, FOXP4, FOXRED1, FOXRED2, FPGS, FRAT1, FRAT2, FRMD6,
FRRS1, FRS2, FRS3, FSAF1, FSTL3, FTO, FTSJ1, FTSJ3, FUBP1, FUCA1, FUNDC2, FUS, FUT4, FUT7, FXR2, FYB1, FYCO1, FZD5, FZD9, FZR1, G2E3, G3BP1, G3BP2, G6PC3, G6PD,
GAA, GAB2, GAB3, GET3, GON7, GRK2, HAPSTR1, HROB, HYCC1, HYCC2, IFT38, ILRUN, INKA1, INTS11, INTS13, INTS15, INTS6L, KASH5, KAT14, KICS2, KYAT1, KYAT3, LIAT1, LRMDA, LTAP1,
MACIR, MAIP1, MAPDA, MCRIP1, MCRIP2, METTL26, MIA2, MICOS13, MIDEAS, MIGA2, MIMS1, MINDY1, MINDY2, MIX23, MRM2, MRNIP, MTNAP1, MTRES1, MTRFR, NAXD, NCBP3, NDUFAF8, NIBAN1, NIBAN2, NKAPD1,
NOCT, NOPCHAP1, ODAD3, ODR4, PABIR1, PABIR2, PAXX, PGGHG, PHETA1, PHETA2, PIERCE2, PIMREG, POLR1G, PRMT2IP, PRXL2A, PRXL2C, PSME3IP1, QTGAL, RAB5IF, RADX, RAMAC, RBIS, RETREG2, RETREG3, RFLNB,
RIGI, RIMOC1, RIOX1, RIPOR1, RMC1, RMP64, RTRAF, RUMY1, SACK1G, SELENOI, SGF29, SHFL, SHLD2, SINHCAF, SIRAL1, SIRAL2, SLC49A4, SLF1, SLF2, SPACA9, SPINDOC, SPMIP4, SPOUT1, SPRING1, STEEP1,
TEDC1, TEDC2, TENT5A, TENT5C, TEPSIN, TIMCC, TIMM29, TLCD3A, TMEM121B, TMEM250, TMEM267, TMEM268, TOGARAM1, TRAPPC14, TRIR, TRMO, TSLIG2, TSLIG3A, TSLIG3C, TWNK, UQCC4, UQCC6, UTP25, UTP4, VCF1,
VMA22, VPS26C, VPS35L, VPS50, WASHC3, WDCP, XTBD1, YJU2, ZFTA, ZFTRAF1, ZNG1A

Gene set: MXI1_MEL cell line_mm9_1
